normal protein localization to nucleus during cellular response to DEM
Schizosaccharomyces pombe, PomBase single-locus phenotype annotations

A cell phenotype observed in the vegetative growth phase of the life cycle in which the localization of a protein to the nucleus is normal (i.e. indistinguishable from wild type) during a cellular response to diethyl maleate (DEM), a compound which can induce oxidative stress.

Identifier: FYPO:0002145
Synonyms: normal protein localisation to nucleus during cellular response to DEM; normal protein localization to nucleus during cellular response to DEM during vegetative growth; normal protein localization to nucleus during cellular response to diethyl maleate
Parent terms: is a normal protein localization to nucleus during cellular response to oxidative stress

Genes whose perturbation gives this phenotype (1):
- pap1 (DNA-binding transcription factor, oxidative stress-responsive Pap1/Caf3): pap1-C278A (amino_acid_mutation, Not assayed or wild type, microscopy) PMID:12100563; pap1-C501A (amino_acid_mutation, Not assayed or wild type, microscopy) PMID:12100563
